Spleen-cd8-positive, Alpha-Beta T Cell
Homo sapiens, Enrichr library Tabula Sapiens

Set type: marker genes of a cell type
Resource: https://tabula-sapiens-portal.ds.czbiohub.org/

Genes (99):
- HLA-A (major histocompatibility complex, class I, A)
- HLA-B (major histocompatibility complex, class I, B)
- RPLP0 (ribosomal protein lateral stalk subunit P0)
- RPS27 (ribosomal protein S27)
- TPT1 (tumor protein, translationally-controlled 1)
- RPL18A (ribosomal protein L18a)
- S100A4 (S100 calcium binding protein A4)
- RPS16 (ribosomal protein S16)
- RPS8 (ribosomal protein S8)
- RPS13 (ribosomal protein S13)
- RPS15A (ribosomal protein S15a)
- RPL32 (ribosomal protein L32)
- EEF1A1 (eukaryotic translation elongation factor 1 alpha 1)
- RPL10A (ribosomal protein L10a)
- RPLP2 (ribosomal protein lateral stalk subunit P2)
- RPL7A (ribosomal protein L7a)
- MT-CYB (mitochondrially encoded cytochrome b)
- RPS26 (ribosomal protein S26)
- RPL3 (ribosomal protein L3)
- RPL14 (ribosomal protein L14)
- HSP90AA1 (heat shock protein 90 alpha family class A member 1)
- ZFP36L2 (ZFP36 like 2 zinc finger CCCH-type)
- RPL27A (ribosomal protein L27a)
- RPL21 (ribosomal protein L21)
- RPS27A (ribosomal protein S27a)
- RPS5 (ribosomal protein S5)
- PFN1 (profilin 1)
- RPL36 (ribosomal protein L36)
- RPS6 (ribosomal protein S6)
- FAU (FAU ubiquitin like and ribosomal protein S30 fusion)
- HNRNPA2B1 (heterogeneous nuclear ribonucleoprotein A2/B1)
- RPL5 (ribosomal protein L5)
- MT-ATP6 (mitochondrially encoded ATP synthase 6)
- RPL13A (ribosomal protein L13a)
- IL32 (interleukin 32)
- RPL6 (ribosomal protein L6)
- RPS23 (ribosomal protein S23)
- H3-3B (H3.3 histone B)
- HMGB1 (high mobility group box 1)
- RPL37 (ribosomal protein L37)
- RPL34 (ribosomal protein L34)
- MT-CO3 (mitochondrially encoded cytochrome c oxidase III)
- RPL23A (ribosomal protein L23a)
- RPL37A (ribosomal protein L37a)
- MT-CO1 (mitochondrially encoded cytochrome c oxidase I)
- RPL19 (ribosomal protein L19)
- RPL11 (ribosomal protein L11)
- MYL6 (myosin light chain 6)
- RPL18 (ribosomal protein L18)
- RPL35 (ribosomal protein L35)
- RPLP1 (ribosomal protein lateral stalk subunit P1)
- RPL35A (ribosomal protein L35a)
- SH3BGRL3 (SH3 domain binding glutamate rich protein like 3)
- RPS10 (ribosomal protein S10)
- VIM (vimentin)
- RPS7 (ribosomal protein S7)
- HMGB2 (high mobility group box 2)
- ACTG1 (actin gamma 1)
- RPS21 (ribosomal protein S21)
- RPS19 (ribosomal protein S19)
- GAPDH (glyceraldehyde-3-phosphate dehydrogenase)
- RPS15 (ribosomal protein S15)
- UBA52 (ubiquitin A-52 residue ribosomal protein fusion product 1)
- RPL12 (ribosomal protein L12)
- RPS18 (ribosomal protein S18)
- RPL15 (ribosomal protein L15)
- TUBA1B (tubulin alpha 1b)
- NACA (nascent polypeptide associated complex subunit alpha)
- PTMA (prothymosin alpha)
- RACK1 (receptor for activated C kinase 1)
- RPS4X (ribosomal protein S4 X-linked)
- TMSB4X (thymosin beta 4 X-linked)
- B2M (beta-2-microglobulin)
- RPL29 (ribosomal protein L29)
- CALM1 (calmodulin 1)
- RPL26 (ribosomal protein L26)
- TMSB10 (thymosin beta 10)
- MT-ND3 (mitochondrially encoded NADH dehydrogenase 3)
- RPL8 (ribosomal protein L8)
- RPS2 (ribosomal protein S2)
- RPS29 (ribosomal protein S29)
- RPS28 (ribosomal protein S28)
- RPL41 (ribosomal protein L41)
- RPL28 (ribosomal protein L28)
- RPS24 (ribosomal protein S24)
- RPSA (ribosomal protein SA)
- RPL39 (ribosomal protein L39)
- H4C3 (H4 clustered histone 3)
- RPS3A (ribosomal protein S3A)
- STMN1 (stathmin 1)
- S100A6 (S100 calcium binding protein A6)
- RPS3 (ribosomal protein S3)
- HLA-C (major histocompatibility complex, class I, C)
- LGALS1 (galectin 1)
- RPS14 (ribosomal protein S14)
- RPS9 (ribosomal protein S9)
- MT-ND4 (mitochondrially encoded NADH dehydrogenase 4)
- MT-CO2 (mitochondrially encoded cytochrome c oxidase II)
- RPL30 (ribosomal protein L30)
